# HUMAN C1-ESTERASE INHIBITOR

Organism: Homo sapiens
Source: DGIdb

Targets (4):
- C1S (complement C1s): inhibitor; ChEMBL
- F11 (coagulation factor XI): inhibitor; ChEMBL
- F12 (coagulation factor XII): inhibitor; ChEMBL
- KLKB1 (kallikrein B1): inhibitor; ChEMBL
